# Idiopathic Basal Ganglia Calcification 11

Organism: Rattus norvegicus
Source: Rat Genome Database disease ontology annotations
Evidence codes: ISO sequence orthology

A condition characterized by brain calcifications associated with variable neurologic phenotypes ranging from infantile-onset progressive generalized dystonia and spasticity to adult-onset ataxia and cognitive impairment. Caused by homozygous mutation in the RRP12 gene on chromosome 10q24.

Genes annotated directly (1):
- Rrp12 (ribosomal RNA processing 12): ISO from ClinVar; ISO from OMIM

Identifier: DOID:9009444
Synonyms: BASAL GANGLIA CALCIFICATION, IDIOPATHIC, 11, AUTOSOMAL RECESSIVE; IBGC11
Parent terms: is a basal ganglia calcification
